GDNF (Homo sapiens): relations recorded in curated interaction databases

GDNF interacts with AGO2 (BioGRID) [PMID 29955039]; AGTRAP (IntAct/BioGRID) [PMID 25416956, 25910212]; ARMC8 (IntAct/BioGRID) [PMID 26186194, 28514442, 33961781]; CCDC6 (BioGRID) [PMID 32062451]; COPS5 (BioGRID) [PMID 21145461]; DDX39A (BioGRID) [PMID 32393512]; GFRA1 (IntAct/DIP/BioGRID/HPRD) [PMID 8674117, 9407096, 10829012, 20473317]; GFRA2 (BioGRID/HPRD) [PMID 9407096, 10829012]; GID4 (IntAct/BioGRID) [PMID 26186194, 28514442, 33961781]; KIF20A (BioGRID) [PMID 31586073]; MAEA (IntAct/BioGRID) [PMID 26186194, 28514442, 33961781]; MKLN1 (BioGRID) [PMID 26186194]; MUC1 (IntAct/BioGRID) [PMID 32296183]; NCAM1 (HPRD) [PMID 12837245]; NDUFS6 (IntAct) [PMID 25416956]; PCM1 (BioGRID) [PMID 32062451]; PTPRA (IntAct/BioGRID) [PMID 28330616, 32062451]; PTPRE (BioGRID) [PMID 28330616]; RANBP10 (BioGRID) [PMID 26186194, 33961781]; RANBP9 (BioGRID) [PMID 26186194]; RET (BioGRID/HPRD) [PMID 8674117, 32062451]; RIGI (BioGRID) [PMID 32513696]; RMND5A (BioGRID) [PMID 26186194]; S100A10 (BioGRID) [PMID 26186194]; SCAMP5 (IntAct/BioGRID) [PMID 32296183].
GDNF interacts with SORL1 (IntAct) [PMID 23333276]; SYP (IntAct/BioGRID) [PMID 32296183]; YPEL5 (BioGRID) [PMID 26186194].